microRNA set: mir-1293
Organism: Homo sapiens
Source: miEAA, miRBase Family precursor

microRNAs (1):
hsa-mir-1293
